Gene list: MP:0004269 abnormal optic cup morphology
Species: Mus musculus
Database: Enrichr library MGI Mammalian Phenotype 2017
Set type: genes associated with a phenotype

Genes (12):
- Arid1a (AT-rich interaction domain 1A)
- Brd1 (bromodomain containing 1)
- Crim1 (cysteine rich transmembrane BMP regulator 1)
- Gli3 (GLI-Kruppel family member GLI3)
- Hesx1 (homeobox gene expressed in ES cells)
- Mitf (melanogenesis associated transcription factor)
- Pax6 (paired box 6)
- Phc1 (polyhomeotic 1)
- Rax (retina and anterior neural fold homeobox)
- Rpl24 (ribosomal protein L24)
- Shh (sonic hedgehog signaling molecule)
- Vsx2 (visual system homeobox 2)
